Naja kaouthia: curated Gene Ontology annotations
Source: UniProt-GOA
Evidence codes: EXP inferred from experiment; IDA direct assay; IPI physical interaction; ISS sequence or structural similarity

defense response (biological process, GO:0006952)
- P84805 (Cysteine-rich venom protein kaouthin-1): involved in, IDA PMID:15670767
- P84803 (Cysteine-rich venom protein 24): involved in, IDA PMID:15670767
- P84808 (Cysteine-rich venom protein kaouthin-2): involved in, IDA PMID:15670767

extracellular region (cellular component, GO:0005576)
- P14541 (Cytotoxin homolog): located in, EXP PMID:3595859
- P59276 (Cobrotoxin-c): located in, EXP PMID:12039691
- P61899 (Venom nerve growth factor): located in, EXP PMID:12359255
- P84805: located in, IDA PMID:15670767
- C0HJW9 (Neurotoxin Nk-3FTx): located in, EXP PMID:26293154
- Q7LZI1 (Phospholipase A2 inhibitor 31 kDa subunit): located in, EXP PMID:7980598
- P01446 (Cytotoxin 3): located in, EXP PMID:7210030; located in, IDA PMID:15128311; located in, EXP PMID:33915327
- P84803: located in, IDA PMID:15670767
- P59275 (Cobrotoxin-b): located in, EXP PMID:12039691
- P0DSM9 (Weak toxin NWT): located in, EXP PMID:19377518
- P00596 (Acidic phospholipase A2 CM-II): located in, EXP PMID:7460933
- P82464 (Muscarinic toxin-like protein 3): located in, EXP PMID:11082188
- P82935 (Tryptophan-containing weak neurotoxin): located in, EXP PMID:11223079
- P82462 (Muscarinic toxin-like protein 1): located in, EXP PMID:11082188
- P60771 (Cobrotoxin): located in, EXP PMID:12039691
- P84808: located in, IDA PMID:15670767
- Q7LZI2 (Phospholipase A2 inhibitor 25 kDa subunit): located in, EXP PMID:7980598
- P01445 (Cytotoxin 2): located in, EXP PMID:7210030; located in, EXP PMID:33915327
- P0DSN0 (Nakoroxin): located in, EXP PMID:28864897
- P60303 (Cytotoxin 4): located in, EXP PMID:3365434
- P82463 (Muscarinic toxin-like protein 2): located in, EXP PMID:11082188
- P25679 (Weak toxin CM-9a): located in, EXP PMID:7380387
- P60305 (Cytotoxin 1): located in, EXP PMID:1148180
- P14613 (Short neurotoxin 1): located in, EXP PMID:2807733
- P0C2D4 (L-amino-acid oxidase): located in, EXP PMID:11600144; located in, EXP PMID:1612186
- P24779 (Cytotoxin 5): located in, EXP PMID:3365434
- P0CH80 (Cytotoxin 1): located in, EXP PMID:20595038

mitochondrial inner membrane (cellular component, GO:0005743)
- MT-CYB (Cytochrome b): located in, ISS

L-amino-acid oxidase activity (molecular function, GO:0001716)
- P0C2D4: enables, EXP PMID:1612186

L-phenylalaine oxidase activity (molecular function, GO:0106329)
- P0C2D4: enables, EXP PMID:1612186

metalloendopeptidase inhibitor activity (molecular function, GO:0008191)
- P61899: enables, IDA PMID:20164177

protein binding (molecular function, GO:0005515)
- Q91132 (Cobra venom factor): enables, IPI with UniProtKB:P01031 PMID:21217642

toxin activity (molecular function, GO:0090729)
- P01446: enables, IDA PMID:15128311
